Organism: Homo sapiens
Source: Harmonizome

EGLN2, HIF1AN, NOX4 (oxygen sensor activity; Interacting selectively and non-covalently with and responding, e.g. by conformational change, to changes in the cellular level of oxygen (O2). (Gene Ontology, GO_0019826))
PEMT (phosphatidyl-n-methylethanolamine n-methyltransferase activity; Catalysis of the reaction: S-adenosyl-L-methionine + phosphatidyl-N-methylethanolamine = S-adenosyl-L-homocysteine + phosphatidyl-N-dimethylethanolamine. (Gene Ontology, GO_0000773))
GPHN (molybdopterin molybdotransferase activity; Catalysis of the reaction adenylyl-molybdopterin + molybdate = molybdenum cofactor + AMP. (Gene Ontology, GO_0061599))
KYAT3 (kynurenine-glyoxylate transaminase activity; Catalysis of the reaction: L-kynurenine + glyoxylate = 4-(2-aminophenyl)-2,4-dioxobutanoate + glycine. (Gene Ontology, GO_0047315))
PHYH (phytanoyl-coa dioxygenase activity; Catalysis of the reaction: 2-oxoglutarate + O(2) + phytanoyl-CoA = 2-hydroxyphytanoyl-CoA + CO(2) + succinate. (Gene Ontology, GO_0048244))
EDEM3, MANEA (glycoprotein endo-alpha-1,2-mannosidase activity; Catalysis of the hydrolysis of the terminal alpha-glucosyl-(1,3)-mannosyl unit from Glc-Man(9)-(GlcNAc)(2) oligosaccharide component of the glycoprotein produced in the Golgi membrane. (Gene Ontology, GO_0004569))
AGO2, MBD2, MECP2, TARBP2, TLR7, TLR9 (sirna binding; Interacting selectively and non-covalently with a small interfering RNA, a 21-23 nucleotide RNA that is processed from double stranded RNA (dsRNA) by an RNAse enzyme. (Gene Ontology, GO_0035197))
NAPEPLD, PLD1, PLD2, PLD3, PLD4 (n-acylphosphatidylethanolamine-specific phospholipase d activity; Catalysis of the release of N-acylethanolamine from N-acyl-phosphatidylethanolamine (NAPE) to generate N-acylethanolamine (NAE). (Gene Ontology, GO_0070290))
FCGRT (igg receptor activity; Combining with an immunoglobulin of an IgG isotype via the Fc region, and transmitting the signal from one side of the membrane to the other to initiate a change in cell activity. (Gene Ontology, GO_0019770))
CX3CR1 (c-x3-c chemokine receptor activity; Combining with a C-X3-C chemokine and transmitting the signal from one side of the membrane to the other to initiate a change in cell activity. A C-X3-C chemokine has three amino acids between the first two cysteines of the characteristic four-cysteine motif. (Gene Ontology, GO_0016495))
CALCRL (adrenomedullin receptor activity; Combining with adrenomedullin to initiate a change in cell activity. (Gene Ontology, GO_0001605))
GAD1, GAD2, GLUL (glutamate decarboxylase activity; Catalysis of the reaction: L-glutamate = 4-aminobutanoate + CO2. (Gene Ontology, GO_0004351))
ACER1, ACER2, ACER3, ASAH1, ASAH2 (ceramidase activity; Catalysis of the reaction: N-acylsphingosine + H2O = a fatty acid + sphingosine. (Gene Ontology, GO_0017040))
NMNAT1, NMNAT2, NMNAT3 (nicotinamide-nucleotide adenylyltransferase activity; Catalysis of the reaction: ATP + nicotinamide nucleotide = diphosphate + NAD+. (Gene Ontology, GO_0000309))
KARS1 (lysine-trna ligase activity; Catalysis of the reaction: ATP + L-lysine + tRNA(Lys) = AMP + diphosphate + L-lysyl-tRNA(Lys). (Gene Ontology, GO_0004824))
B4GALT1, B4GALT2, LALBA (lactose synthase activity; Catalysis of the reaction: UDP-galactose + D-glucose = UDP + lactose. (Gene Ontology, GO_0004461))
EDN1, NMB (bombesin receptor binding; Interacting selectively and non-covalently with a bombesin receptor. (Gene Ontology, GO_0031705))
GGH (gamma-glutamyl-peptidase activity; Catalysis of the cleavage of a gamma-linked glutamate bond. (Gene Ontology, GO_0034722))
ADRB1, ADRB2, ADRB3 (beta-adrenergic receptor activity; Combining with epinephrine or norepinephrine to initiate a change in cell activity via activation of a G protein, with pharmacological characteristics of beta-adrenergic receptors; the activity involves transmitting the signal to the Gs alpha subunit of a heterotrimeric G protein. (Gene Ontology, GO_0004939))
ISYNA1 (inositol-3-phosphate synthase activity; Catalysis of the reaction: D-glucose 6-phosphate = 1D-myo-inositol 3-phosphate. This reaction requires NAD, which dehydrogenates the CHOH group to CO at C-5 of the glucose 6-phosphate, making C-6 into an active methylene, able to condense with the aldehyde at C-1. Finally, the enzyme-bound NADH reconverts C-5 into the CHOH form. (Gene Ontology, GO_0004512))
DARS2 (aspartate-trna(asn) ligase activity; Catalysis of the reaction: tRNA(Asx) + L-aspartate + ATP = aspartyl-tRNA(Asx) + diphosphate + AMP. (Gene Ontology, GO_0050560))
COASY (pantetheine-phosphate adenylyltransferase activity; Catalysis of the reaction: ATP + pantetheine 4'-phosphate = 3'-dephospho-CoA + diphosphate. (Gene Ontology, GO_0004595))
HPD, HPDL (4-hydroxyphenylpyruvate dioxygenase activity; Catalysis of the reaction: 4-hydroxyphenylpyruvate + O2 = homogentisate + CO2. (Gene Ontology, GO_0003868))
MAN2A1, MAN2A2 (mannosyl-oligosaccharide 1,3-1,6-alpha-mannosidase activity; Catalysis of the hydrolysis of the terminal (1->3)- and (1->6)-linked alpha-D-mannose residues in the mannosyl-oligosaccharide Man(5)(GlcNAc)(3). (Gene Ontology, GO_0004572))
FPGT (fucose-1-phosphate guanylyltransferase activity; Catalysis of the reaction: beta-L-fucose 1-phosphate + GTP = diphosphate + GDP-L-fucose. (Gene Ontology, GO_0047341))
RIMKLB (citrate-l-glutamate ligase activity; Catalysis of the reaction: ATP + citrate + L-glutamate = ADP + phosphate + beta-citryl-L-glutamate. (Gene Ontology, GO_0072591))
ETNPPL (ethanolamine-phosphate phospho-lyase activity; Catalysis of the reaction: H(2)O + phosphoethanolamine = acetaldehyde + NH(4)(+) + phosphate. (Gene Ontology, GO_0050459))
PIPOX (sarcosine oxidase activity; Catalysis of the reaction: H(2)O + O(2) + sarcosine = formaldehyde + glycine + H(2)O(2). (Gene Ontology, GO_0008115))
GGT1, GGT5, GGT6, GGT7, GGTLC1, GGTLC2 (gamma-glutamyltransferase activity; Catalysis of the reaction: (5-L-glutamyl)-peptide + an amino acid = peptide + 5-L-glutamyl-amino acid. (Gene Ontology, GO_0003840))
THG1L, USP14 (trna guanylyltransferase activity; Catalysis of the posttranscriptional addition of a guanyl residue to the 5' end of a tRNA molecule; observed for His tRNAs. (Gene Ontology, GO_0008193))

Collection: GO Molecular Function Annotations 2015
